Cell type: B cells, Esophagus
Species: Homo sapiens
Database: singleCellBase
Subtypes: Plasma cells
Papers: scRNA-seq assessment of the Human lung, spleen, and esophagus tissue stability after cold preservation | Immune suppressive landscape in the human esophageal squamous cell carcinoma microenvironment
Tissue: Esophagus

Markers, PMID 31892341 (7):
CD19, TNFRSF13B, IGHD, CD79A, TCL1A, FCER2, CD27

Markers, PMID 33293583 (2):
CD79A, CD19

Markers, PMID 33293583 (2):
- IGKC (immunoglobulin kappa constant)
- SLAMF7 (SLAM family member 7)
